Organism: Homo sapiens
Source: Enrichr library Rummagene kinases
Set type: gene sets mined from supplementary tables of open-access papers
Resource: https://rummagene.com/

Genes (128):
RXRA CD3E FCN1 S100A10 S100A6 RPSA2 NCF1C DUSP2 TPT1P8 EGR1 FOS BACE2 JUNB CCL4L1 MAFB CYBB INPP4B FCN2 LTB IL7R ID2 FCMR PDK1 NCF1 PAK1
PPIB IKZF3 CD7 GBP3 SLC2A6 JUN MT2A HLA-DRB3 IFITM2 RPL3 CALHM6 CD300LF RPS4X LEF1 CAMK1 LGALS1 PRKCH TYROBP RPSA S100A8 GBP1 RPS3A IL1RN HLA-DQB1 GADD45B
CTSS LRP1 BCL2L11 RPS6 CST7 RPS8 GAPT CD69 CCL4 AIF1 RPLP0 CD74 RPS19 IFITM1 EEF1A1P5 RPL32 RALGPS2 GPAT3 RPL13 KLRB1 GSTP1 AREG TNFAIP3 HLA-DRB4 MT1X
H1-4 CALR RPLP1 AHNAK S100A11 IFITM3 VIM RPS12 GPR183 DUSP1 SPI1 GZMM ALDH3B1 PIM2 PIK3IP1 FOXP1 RPS18 NCF1B RPS5 RUNX2 RPL10A ICAM1 HLA-DRB1 GBP2 CYBA
CLEC4A HLA-DRB5 HCK OAS1 CD83 HLA-DQB2 EEF1A1 IFI44 RPS2 NFKBIA ARMH1 KLF10 S100A4 PARP14 EPAS1 LYAR EEF1B2 ZFP36 CRIP1 DDIT4 CDK6 ARL4C CXCR4 RORA HLA-DRA
RPLP0P6 CCL4L2 TPT1

Set: PMC8862024-annrheumdis-2021-220066supp015.xlsx-MK5-Gene MAPKAPK5
Study: PMC8862024
